neuron projection
Homo sapiens, Harmonizome dataset COMPARTMENTS Curated Protein Localization Evidence Scores

A prolongation or process extending from a nerve cell, e.g. an axon or dendrite. (Gene Ontology, GO_0043005)

Set type: cellular component
Association: protein-cellular component associations by integrating evidence from manual literature curation
Measurement: association by literature curation

Genes (716):
HTT, TIAM2, SKOR1, ALS2, GHRL, CACNA1C, TPGS1, SNAP25, BASP1, GRIA4, EPHA5, ZFYVE27, DBN1, PTGS2, NLGN4X, KPTN, DNER, SEMA6A, LRRTM1, MARK4, USP9X, RAC3, GCHFR, RAB27A, TRIM9,
CABP4, HOMER2, DCX, RAB13, ATP1A3, MAPT, INPP5K, FRMPD4, CIB1, SOD1, SYNPO, ATXN10, APBB1, RAB39B, SIGMAR1, CCSAP, CABP1, APP, GRIN1, HEPACAM, GRIN3A, GRM7, NCS1, LRRK2, RASGRF1,
ACAD9, ACADM, OTX2, NEFH, NEFL, NEFM, DTNBP1, CLN3, DST, SLC32A1, SNCA, KCND2, MYO5A, KIF13B, PPP1CA, CPEB3, SHANK1, PPT1, ANKS1B, DLGAP2, ATCAY, CAPRIN1, STMN2, STX1A, NCDN,
MPDZ, CNTN4, SRGAP2, SRGAP3, NRCAM, SPOCK1, ACTN2, DNM2, TAOK2, CPLX2, GHSR, SLC6A3, CNIH3, DLG4, GRIK3, TENM2, NEURL1, PICK1, MAGI2, IQGAP1, CACNG8, KIF1B, ZPR1, RPS6, RPL28,
GPM6A, THY1, CNIH2, LIMK1, KPNA5, ERMN, FKBP4, APOE, APOD, BIN1, COA8, STAT1, RGS14, CTNNA2, HDAC6, KPNA1, ARFGEF2, LAMP5, FGF13, IGHMBP2, INA, GPER1, MME, STAU1, TWF2,
SEMA4C, ZNF385A, CAPN2, RACK1, NRSN1, BNIP3, MICALL2, RNF40, NF1, PRSS12, SACS, CACNG5, FARP1, CDK5, CDC42, PRKCG, NSMF, PAK1, CNTNAP2, PDLIM5, ARHGEF7, SCN2A, NETO1, CLU, MPST,
DNM3, FRMD7, NCMAP, PTPRO, RAB17, STRN3, SLC30A3, GRIA1, PI4K2A, NFIB, SYNDIG1, DPYSL3, DSCAM, PACSIN1, TENM4, AAK1, ANG, EPHB2, CDK5R1, SGCE, MYOC, CCK, ERC2, SIRT2, VAMP7,
TGFB2, RBM3, ARHGEF15, ROBO2, ATF4, TOR1A, DAB2IP, PLK2, RNF6, STRN, TH, CDH13, ATP7A, CXADR, RAB5A, NR1D1, RELN, DOCK7, SLC38A7, SHISA9, TRAPPC4, SARM1, SIPA1L1, APBB2, CALB1,
PARD3, RAPGEF2, ADGRL1, ANKS1A, EPHA4, SRCIN1, AVIL, TMEM185A, CRHBP, PINK1, CPEB4, CYFIP1, CHRNA4, EPHA8, OPA1, ADCY2, MAGEE1, CHRNA3, COBL, LIN7A, DIXDC1, GRIP1, ARPC2, MC1R, EPS8,
BSN, SNPH, VTI1A, GRIK5, EPB41L3, DVL1, LIN7C, CCR2, KCNA2, CRIPT, KCNN2, GRIK1, GRIK2, LIN7B, GABRG2, GRIK4, LGI3, KCNAB2, GRIN2C, GRM5, GRM1, GRIN2B, CYFIP2, CNTN2, LRP4,
ANK3, ACHE, IL1RAPL1, NRXN1, PTEN, KCNA1, SCN8A, GRIN2A, GRIN2D, STX3, PSEN2, PSEN1, SHANK3, SHANK2, MTMR2, ARF1, SAMD4A, GHRH, AXIN2, AXIN1, CDK16, SLC17A8, UHMK1, P2RY1, GIPC1,
HTR2B, DOC2A, GRID1, GRIA3, SNAP29, SNAP23, NRP1, UNC13B, SYT1, MACO1, SH3KBP1, RUFY3, DRD2, NLGN1, SYNPR, VAMP2, GRID2, LDLRAP1, CTNNB1, UNC13A, TP63, NFASC, CNTNAP1, TBC1D24, STON2,
RPS6KB1, SCN1B, RAB3A, KCNQ3, KCNQ2, PRKAR2B, GRIA2, SPTBN4, SPTBN1, ITSN1, FZD1, FZD2, CAD, PTK2B, GRIN3B, SYP, SLC17A6, VAMP1, VAMP3, CDKL5, WFS1, MAP1S, TRPV4, FZD3, FZD6,
FZD7, RASGRP2, SEPTIN6, RIN1, UCN, SEPTIN5, NRTN, DCC, SLC6A4, NCOA1, HOMER1, SLC6A1, HTR6, GLUL, OPRD1, NTRK2, NTRK1, KNDC1, HRH3, KCNJ2, CRMP1, FMR1, SYDE1, CTSV, RGS7,
SCN1A, SLC6A2, PLXDC1, TSGA10, NPM1, NETO2, TNK2, ROBO3, RGS2, GABBR2, ROBO1, CNTNAP4, PPP1R9A, ADA, KLHL14, SEZ6, KCNB1, SOS1, KLHL17, GDI1, HTR5A, ZDHHC5, POU4F1, HOMER3, NCF1C,
KATNB1, DDN, CASP8, CDH1, ACTN1, BACE1, ACTN4, NCF1, PAM, PFN2, MOB2, TACR3, SYT4, BMPR2, MYH10, ADRA2C, LAMA2, HTR3A, LMTK1, KCND3, SLC17A7, SLC18A2, BDKRB1, FAM107A, CNGA3,
SYT5, TACR1, PPM1A, PPP1CB, PPP1CC, AMFR, ITPR1, IGF1R, IGSF9B, CNGB1, ASIC2, FKBP15, KIF5B, IFNGR1, SYNGAP1, ABAT, VPS16, ITGA3, PSPH, ITGA2, ITGA1, DDC, ITGA8, BMPR1A, ALDOC,
CADM1, CADM2, RCVRN, DAG1, LPAR1, PTPN13, CALM1, SLC1A4, SLC1A2, CALM3, CALM2, ADD1, PTCH1, GOT1, TMOD2, PTPRN2, TANC1, CLDN5, PRKN, TNFRSF1B, TNFRSF1A, FOSL1, VIM, CCNG1, ADCY4,
MAX, MAG, ABI1, RAB11B, RAB11A, STAR, ADCY10, NDUFS7, CPNE6, CPNE5, ADCY9, FEZ1, ATP6AP2, ACOT7, PTPRK, IFT20, KCNC4, SCN10A, FYN, L1CAM, MYH14, CNR2, SLC9A6, PLCB4, BOC,
LZTS1, SEMA3A, MYO6, SLC12A5, NPFF, UBXN1, ADAM10, ILK, CALCA, ARHGAP4, SUMO1, MIB1, HCN1, HCN4, PCSK2, SNAP47, PRKCA, NDEL1, PRKCZ, GABARAPL1, PAFAH1B1, SLC8A3, KIRREL1, FOS, NCAM2,
MAPK8IP1, MAPK8IP3, DLG1, ATP6V0D1, ARRB2, ARRB1, PIAS3, LAMP1, CHAT, ITPKA, ACTB, CHRM3, DAB1, CTNND1, PURA, FSTL3, GSK3B, MAPK1, KCNJ11, KCNJ14, AQP1, KISS1, FADD, INPP5J, P2RX6,
SNX18, P2RX4, P2RX2, P2RX3, NRG1, P2RX1, IRX3, OPHN1, PPP5C, PSD2, KIF1A, IGF2BP1, IFT57, ADAM21, BRAF, NTNG2, TSC1, CAMK2N1, GNB1, GNB3, SHARPIN, DENND1A, UCHL1, IFT52, SIAH2,
RARA, SYN1, PREX1, RGS10, RGS11, CCN3, EEA1, APC, RAP1A, SCN11A, LRRC4B, PALMD, MAP3K12, TAC1, FLNA, CNKSR2, QDPR, PDE2A, CXCR4, PALM, ADORA1, CAMK2D, GRK4, KLHL1, ULK1,
SV2A, BAIAP2, ARG1, MBP, CRHR1, LPAR3, ARHGEF2, CDH8, AHCY, TIMP2, RAB8B, RAB8A, JPH4, DLG3, DLG2, DRD4, CANX, RAP1GAP2, AURKA, BECN1, HTR2A, KCNC3, CHRFAM7A, CYBB, CYBA,
TNFRSF21, ZWINT, BAG3, KIF3A, SHTN1, SNCB, DBNL, CRP, CRH, KCNIP4, KCNIP3, KCNIP1, ALCAM, EPHA7, GNAO1, PCDH9, GPI, CHRM1, CHL1, ACVRL1, DTNA, DCTN2, OXT, GNAS, UBE2I,
TPX2, NECTIN1, S100A4, S100A1, PLK3, CX3CR1, MTHFR, KATNA1, CA2, AQP11, KLC3, EIF5A, UCN3, KLC2, PML, DICER1, AP3D1, CACNA1A, CACNA1B, LYN, BGLAP, HNMT, GABRA2, GABRA5, TRPV2,
BRINP3, MYD88, BRS3, LRRC4, TGFB1, TXN2, FBXO2, YWHAZ, NRP2, ORAI2, PQBP1, MAF1, NUMA1, RHEB, EXOC7, EXOC4, ANK1, ANK2, CHRNA7, EPHB1, MYCBP2, GAD2, MAP2, CAMK1G, PRPH,
CYP17A1, CYGB, TSC2, RHOA, SNCG, FBXO45, GRM4, GRM2, GRM3, TPH1, TPH2, PVALB, CHRNA10, ADCYAP1, MYL7, PEX5L, CPLX1, NPTX1, TSHZ3, MYO1D, NMU, NMB, MYO10, IGSF9, AVP,
IL6ST, LRP8, DPYSL2, DPYSL5, CHRNB3, MAP2K1, MAP2K4, CACYBP, LUZP6, ASS1, GAP43, STIM1, ATP1A2, SPHK1, BEGAIN, SLC4A8
